# GOMF_IGG_BINDING

Organism: Homo sapiens
Source: MSigDB 2026.2.Hs, GO molecular function

IgG binding

Members (12):
- FCER1G (Fc epsilon receptor Ig)
- C1QA (complement C1q A chain)
- C1QC (complement C1q C chain)
- UMOD (uromodulin)
- FCGR2C (Fc gamma receptor IIc (gene/pseudogene))
- PIP (prolactin induced protein)
- FCGR1A (Fc gamma receptor Ia)
- FCGRT (Fc gamma receptor and transporter)
- C1QB (complement C1q B chain)
- FCGR2A (Fc gamma receptor IIa)
- FCGR1BP (Fc gamma receptor Ib, pseudogene)
- FCGR2B (Fc gamma receptor IIb)

Exact source: GO:0019864
